Relations of Homo sapiens CNIH2 in MSigDB transcription factor motif sets, through Pathway Commons

CNIH2 has its expression controlled by FOXF2; FOXM1; HMGA1; LEF1; MYOD1; NKX2-1; NR1H4; REPIN1; RFX1; SMAD1; SP1; SREBF1; STAT6; TFAP4; UBP1; ZBTB18; ZNF384.